Organism: Homo sapiens
Source: CellMarker 2.0
Tissue: Bronchial vessel
Condition: normal

Marker genes (4):
- ELN (elastin): experiment (PMID 33208946)
- PDGFRA (platelet derived growth factor receptor alpha): experiment (PMID 33208946)
- COL1A1 (collagen type I alpha 1 chain): experiment (PMID 33208946)
- ACTA2 (actin alpha 2, smooth muscle): experiment (PMID 33208946)

Cell type: Myofibroblast, Bronchial vessel
Cell Ontology: CL:0000186
Papers: A molecular cell atlas of the human lung from single-cell RNA sequencing. Nature 2020 (PMID 33208946)
